androgenic alopecia
Homo sapiens, DISEASES (Jensen lab), experiments channel; confidence from 1 to 5

An alopecia that is characterized by M-shaped hair line recession and thinning of hair at the crown of the head in males.

Identifier: DOID:0050801
Synonyms: alopecia androgenetica, male pattern baldness; androgenetic alopecia
Parent terms: is a alopecia

Genes annotated directly: confidence 1, TIGA (58):
ALAS2 ALDH1L1 ALX4 APEX2 AR ATF1 BMP3 CCDC91 CDC5L CENPW CFAP100 CMPK1 CRHR1 DIP2B DKK2 DMRTA2 EDAR FAF1 FAM9B FAR2 FOXD2 FOXE3 FOXL2 FOXL2NB FZD10
HOXC10 HOXC11 HOXC12 HOXC13 HOXC4 HOXC5 HOXC6 HOXC8 HOXC9 KATNAL1 KLF8 MAP2K4 MKLN1 MRTFB MTRNR2L10 MYOCD PAGE2 PAGE2B PODXL PRR23A PRR23B PRR23C RRAGB RSPO3 RUNX3
SPPL2C SUPT3H THADA TMPRSS12 TRMT11 VCF2 ZXDA ZXDC

Genes annotated directly: confidence 2, TIGA (69):
AKAP1, IRF4, PRDM8, PRRX1, HOXD4, SLC14A2, ITPR2, MRPS22, SUCNR1, KANSL1, MSI2, TARDBP, CFAP299, FGF5, EEF1AKMT2, ARL17B, COPB2, WNT10A, BHLHE41, OPHN1, HOXD11, RUNX1, TWIST2, RSPO2, DPY30,
PRKAG3, WARS2, CDK5R2, XDH, SPAST, HOXD1, RSRP1, KLF15, FEV, FAM53B, MAPT, EIF3E, SETBP1, EVX2, LHPP, DUSP22, WNT6, STH, EXOSC10, GORAB, HOXD10, TBX15, LRRC37A, HOXD12, CRYBA2,
HDAC9, CIROZ, HOXD8, SSPN, EXOC2, HOXD3, TMEM74, EMC2, SRD5A2, SRM, HOXD13, SYF2, MEMO1, MASP2, EBF1, HOXD9, LRMDA, LRRC37A2, CYP27A1
